Organism: Danio rerio
Source: Gene Ontology annotations
Aspect: biological process
Evidence codes: IBA biological aspect of ancestor; ISS sequence or structural similarity

Genes annotated directly (1):
- cdc123 (cell division cycle 123 homolog (S. cerevisiae)): involved in, ISS; IBA

GO term: eukaryotic translation initiation factor 2 complex assembly
The aggregation, arrangement and bonding together of a set of components to form an eukaryotic translation initiation factor 2 complex.
Identifier: GO:1905143
Synonyms: eIF-2 assembly; eIF-2 formation; eIF2 assembly; eIF2 formation; eukaryotic translation initiation factor 2 complex formation
Parent terms: is a protein-containing complex assembly
